Organism: Homo sapiens
Source: Enrichr library Rummagene transcription factors
Set type: gene sets mined from supplementary tables of open-access papers
Resource: https://rummagene.com/

Genes (21):
ANK2 ANK3 ARID1A CASK CHD7 COQ8A CUL3 CUL7 EMSY EP400 HCFC1 MED12 MED23 MTOR MYO9B NBN NIPBL POGZ PPP2R1A SRCAP USP9X

Set: PMC10117376-hmg-2022-ce-00467 R1-Sollis-Supptables ddac311.xlsx-TS10 NDD Proteins In TBR1 inte-Table S10 ID And ASD-related Proteins In The TBR1 Interactome TBR1
Study: PMC10117376
